Organism: Homo sapiens
Source: Harmonizome dataset CTD Gene-Chemical Interactions
Set type: chemical
Association: gene-chemical associations by manual literature curation
Measurement: association by literature curation

Genes (12):
NPY SLC6A3 ADCY5 PPP1R1B DRD2 ABCB1 DRD3 VIP SLC18A2 JUNB ODC1 FOS

Gene set: Quinpirole
A pyrazoloquinoline that is (4aR,8aR)-4,4a,5,6,7,8,8a,9-octahydro-1H-pyrazolo[3,4-g]quinoline substituted by a propyl group at position 5. It acts as a dopamine agonist. (Chemical Entities of Biological Interest Ontology, CHEBI_75401)
Link: http://ctdbase.org/detail.go?type=chem&acc=D019257
